# combined oxidative phosphorylation deficiency 32

Organism: Xenopus tropicalis
Source: Alliance of Genome Resources disease annotations
Evidence codes: IEA electronic annotation

A combined oxidative phosphorylation deficiency characterized by onset in infancy of delayed psychomotor development and developmental regression that has material basis in homozygous or compound heterozygous mutation in the MRPS34 gene on chromosome 16p13.3.

Associated genes (1):
- mrps34 (mitochondrial ribosomal protein S34): implicated via orthology, IEA based on MRPS34 (Hsa)

Identifier: DOID:0111492
Synonyms: COXPD32; MRPS34-RELATED CONDITION
Parent terms: is a autosomal recessive disease; is a combined oxidative phosphorylation deficiency
